dynein heavy chain binding
Saccharomyces cerevisiae S288C, Gene Ontology annotations

Binding to a heavy chain of the dynein complex.

Identifier: GO:0045504
Parent terms: is a protein binding
Aspect: molecular function
Evidence codes: IBA biological aspect of ancestor

Genes annotated directly (1):
- PAC11 (dynein intermediate chain): enables, IBA
